Relations of Homo sapiens ZBTB8A in MSigDB transcription factor motif sets, through Pathway Commons

ZBTB8A has its expression controlled by AHR; ALX4; CBFA2T2; CBFA2T3; RUNX1; RUNX2; TCF3.